# increased susceptibility to parasitic infection induced morbidity/mortality

Organism: Mus musculus (genes given as human orthologs)
Source: Harmonizome dataset MPO Gene-Phenotype Associations
Set type: phenotype
Association: gene-phenotype associations from phenotyping studies of knockout mice
Measurement: association by various assays depending on phenotype

increased likelihood that an organism will display the expected moribund state caused by a parasitic invasion or from components of or toxins produced by parasites (Mammalian Phenotype Ontology, MP_0010750)

Genes (8):
AQP4, BATF2, GBP2, HMOX1, IFNG, IL13, IL27, IL4

Link: http://www.informatics.jax.org/searches/Phat.cgi?id=MP:0010750
